Organism: Caenorhabditis elegans
Source: WormEnrichr library Phenotypes WormBase 2018
Set type: genes associated with a phenotype

Genes (9):
ceh-30, cat-6, che-6, C33D12.11, che-12, lin-11, dig-1, che-3, che-2

Gene set: ciliated neuron morphology variant WBPhenotype:0001526
